Hyperglycinuria
Homo sapiens, Human Phenotype Ontology gene annotations

An increased concentration of glycine in the urine.

Identifier: HP:0003108
Synonyms: Glycinuria; High urine glycine levels
Parent terms: is a Increased serine family amino acid in urine

Genes with this phenotype in their diseases (15):
- ACADM (acyl-CoA dehydrogenase medium chain): medium chain acyl-CoA dehydrogenase deficiency (OMIM:201450)
- ALDH4A1 (aldehyde dehydrogenase 4 family member A1): hyperprolinemia type 2 (OMIM:239510)
- BOLA3 (bolA family member 3): Multiple mitochondrial dysfunctions syndrome type 2 (ORPHA:401874, occasional)
- GLDC (glycine decarboxylase): glycine encephalopathy 1 (OMIM:605899)
- GLYCTK (glycerate kinase): D-glyceric aciduria (ORPHA:941, frequent)
- IVD (isovaleryl-CoA dehydrogenase): isovaleric acidemia (OMIM:243500)
- MCCC2 (methylcrotonyl-CoA carboxylase subunit 2): 3-methylcrotonyl-CoA carboxylase 2 deficiency (OMIM:210210)
- NFU1 (NFU1 iron-sulfur cluster scaffold): multiple mitochondrial dysfunctions syndrome 1 (OMIM:605711, 8/8); Multiple mitochondrial dysfunctions syndrome type 1 (ORPHA:401869, occasional)
- PCCA (propionyl-CoA carboxylase subunit alpha): propionic acidemia (OMIM:606054)
- PCCB (propionyl-CoA carboxylase subunit beta): propionic acidemia (OMIM:606054)
- PRODH (proline dehydrogenase 1): hyperprolinemia type 1 (OMIM:239500, 2/3)
- SLC36A2 (solute carrier family 36 member 2): iminoglycinuria (OMIM:242600); Iminoglycinuria (ORPHA:42062, obligate); hyperglycinuria (OMIM:138500)
- SLC6A18 (solute carrier family 6 member 18): Iminoglycinuria (ORPHA:42062, obligate)
- SLC6A19 (solute carrier family 6 member 19): Iminoglycinuria (ORPHA:42062, obligate)
- SLC6A20 (solute carrier family 6 member 20): Iminoglycinuria (ORPHA:42062, obligate)
